Organism: Xenopus laevis
Source: Alliance of Genome Resources disease annotations
Evidence codes: IEA electronic annotation

Associated genes (1):
- clpb.L (ClpB family mitochondrial disaggregase L homeolog): implicated via orthology, IEA based on CLPB (Hsa)

Disease: 3-methylglutaconic aciduria type 7b
A 3-methylglutaconic aciduria that has material basis in homozygous or compound heterozygous loss-of-function mutations in the CLPB gene on chromosome 11q13.4.
Identifier: DOID:0081134
Synonyms: 3-methylglutaconic aciduria, type VIIB; 3-methylglutaconic aciduria, type VIIB, autosomal recessive; 3-methylglutaconic aciduria with cataracts, neurologic involvement and neutropenia; MEGCANN; MGCA7B
Parent terms: is a autosomal recessive disease; is a 3-methylglutaconic aciduria type 7
